cholesterol 7-desaturase [NAD(P)H] activity
Caenorhabditis elegans, Gene Ontology annotations

Catalysis of the reaction: cholesterol + H+ + NAD(P)H + O2 = 7-dehydrocholesterol + 2 H2O + NAD(P)+.

Identifier: GO:0170056
Synonyms: C-7 cholesterol dehydrogenase; cholesterol 7,8-dehydrogenase
Parent terms: is a sterol desaturase activity
Aspect: molecular function
Evidence codes: IEA electronic annotation

Genes annotated directly (1):
- daf-36 (Cholesterol 7-desaturase): enables, IEA
